Liver abscess
Homo sapiens, Human Phenotype Ontology gene annotations

A localized, circumscribed collection of purulent material (pus) within the liver parenchyma, typically resulting from a bacterial, parasitic, or fungal infection. Unlike hepatitis, which is often diffuse, an abscess is a focal lesion.

Identifier: HP:0100523
Synonyms: Hepatic abscess; Purulent hepatic collection
Parent terms: is a Abscess; is a Abnormal liver morphology

Genes with this phenotype in their diseases (12):
- ABCB4 (ATP binding cassette subfamily B member 4): Low phospholipid-associated cholelithiasis (ORPHA:69663, very rare)
- CTSC (cathepsin C): Papillon-Lefèvre syndrome (ORPHA:678, occasional)
- CYBA (cytochrome b-245 alpha chain): granulomatous disease, chronic, autosomal recessive, cytochrome b-negative (OMIM:233690); Chronic granulomatous disease (ORPHA:379, occasional)
- CYBB (cytochrome b-245 beta chain): granulomatous disease, chronic, X-linked (OMIM:306400); Chronic granulomatous disease (ORPHA:379, occasional)
- CYBC1 (cytochrome b-245 chaperone 1): Chronic granulomatous disease (ORPHA:379, occasional)
- IGHG2 (immunoglobulin heavy constant gamma 2 (G2m marker)): Recurrent infections associated with rare immunoglobulin isotypes deficiency (ORPHA:183675, very rare)
- IGKC (immunoglobulin kappa constant): Recurrent infections associated with rare immunoglobulin isotypes deficiency (ORPHA:183675, very rare)
- IRAK4 (interleukin 1 receptor associated kinase 4): immunodeficiency 67 (OMIM:607676, 1/3)
- NCF1 (neutrophil cytosolic factor 1): granulomatous disease, chronic, autosomal recessive, cytochrome b-positive, type 1 (OMIM:233700); Chronic granulomatous disease (ORPHA:379, occasional)
- NCF2 (neutrophil cytosolic factor 2): granulomatous disease, chronic, autosomal recessive, cytochrome b-positive, type 2 (OMIM:233710, 1/6); Chronic granulomatous disease (ORPHA:379, occasional)
- NCF4 (neutrophil cytosolic factor 4): Chronic granulomatous disease (ORPHA:379, occasional)
- PKHD1 (PKHD1 ciliary IPT domain containing fibrocystin/polyductin): Caroli disease (ORPHA:53035, very rare)
